NONHSAG001727
Homo sapiens, miEAA, NPInter mature

microRNAs (14):
hsa-miR-142-3p, hsa-miR-21-3p, hsa-miR-300, hsa-miR-31-5p, hsa-miR-362-5p, hsa-miR-369-3p, hsa-miR-374a-3p, hsa-miR-374c-5p, hsa-miR-381-3p, hsa-miR-500b-5p, hsa-miR-5590-3p, hsa-miR-590-3p, hsa-miR-655-3p, hsa-miR-708-3p
